Organism: Homo sapiens
Source: miEAA, miRPathDB GO Cellular component mature

microRNAs (4):
- hsa-miR-29c-3p
- hsa-miR-29a-3p
- hsa-miR-124-3p
- hsa-miR-29b-3p

microRNA set: basement membrane
